Organism: Homo sapiens
Source: Enrichr library BioPlex 2017
Set type: proteins that physically interact with the named protein or belong to its complex
Resource: http://bioplex.hms.harvard.edu/

Genes (62):
- EIPR1 (EARP complex and GARP complex interacting protein 1)
- TNFRSF8 (TNF receptor superfamily member 8)
- CCDC122 (coiled-coil domain containing 122)
- NDC80 (NDC80 kinetochore complex component)
- EXOC7 (exocyst complex component 7)
- KIF5B (kinesin family member 5B)
- CCDC6 (coiled-coil domain containing 6)
- SNAPIN (SNAP associated protein)
- TUFT1 (tuftelin 1)
- RABEP2 (rabaptin, RAB GTPase binding effector protein 2)
- GRIPAP1 (GRIP1 associated protein 1)
- GIT1 (GIT ArfGAP 1)
- JUN (Jun proto-oncogene, AP-1 transcription factor subunit)
- GOLGA5 (golgin A5)
- IKBIP (IKBKB interacting protein)
- THAP11 (THAP domain containing 11)
- SIKE1 (suppressor of IKBKE 1)
- EXOC8 (exocyst complex component 8)
- NUP54 (nucleoporin 54)
- IL1R2 (interleukin 1 receptor type 2)
- EXOC4 (exocyst complex component 4)
- APLNR (apelin receptor)
- VPS51 (VPS51 subunit of GARP complex)
- PCNT (pericentrin)
- ARHGEF7 (Rho guanine nucleotide exchange factor 7)
- VPS50 (VPS50 subunit of EARP/GARPII complex)
- NCKAP5L (NCK associated protein 5 like)
- TSKS (testis specific serine kinase substrate)
- CCHCR1 (coiled-coil alpha-helical rod protein 1)
- BLOC1S2 (biogenesis of lysosomal organelles complex 1 subunit 2)
- EXOC3 (exocyst complex component 3)
- KIF5A (kinesin family member 5A)
- COG6 (component of oligomeric golgi complex 6)
- EXOC5 (exocyst complex component 5)
- KIF5C (kinesin family member 5C)
- TNIP1 (TNFAIP3 interacting protein 1)
- THAP7 (THAP domain containing 7)
- GIT2 (GIT ArfGAP 2)
- EXOC6 (exocyst complex component 6)
- KXD1 (KxDL motif containing 1)
- EXOC6B (exocyst complex component 6B)
- USP4 (ubiquitin specific peptidase 4)
- CLOCK (clock circadian regulator)
- POTEE (POTE ankyrin domain family member E)
- IQCB1 (IQ motif containing B1)
- PHF21A (PHD finger protein 21A)
- RABEP1 (rabaptin, RAB GTPase binding effector protein 1)
- NUF2 (NUF2 component of NDC80 kinetochore complex)
- BLOC1S4 (biogenesis of lysosomal organelles complex 1 subunit 4)
- EDNRB (endothelin receptor type B)
- CAVIN1 (caveolae associated protein 1)
- TRIM32 (tripartite motif containing 32)
- FKBP15 (FKBP prolyl isomerase family member 15)
- GOLGA4 (golgin A4)
- VPS53 (VPS53 subunit of GARP complex)
- STRN3 (striatin 3)
- STRN (striatin)
- EXOC2 (exocyst complex component 2)
- RABGAP1L (RAB GTPase activating protein 1 like)
- DTNBP1 (dystrobrevin binding protein 1)
- ZWINT (ZW10 interacting kinetochore protein)
- RABGEF1 (RAB guanine nucleotide exchange factor 1)

Gene set: EXOC1
